Organism: Homo sapiens
Source: Harmonizome dataset Pathway Commons Protein-Protein Interactions
Set type: interacting protein
Association: protein-protein associations from low-throughput or high-throughput protein-protein interaction data
Measurement: association by data aggregation

Genes (54):
- ACTR10 (actin related protein 10)
- ACTR1A (actin related protein 1A)
- ACTR1B (actin related protein 1B)
- AKAP10 (A-kinase anchoring protein 10)
- ALPG (alkaline phosphatase, germ cell)
- ALPP (alkaline phosphatase, placental)
- ANK2 (ankyrin 2)
- ANPEP (alanyl aminopeptidase, membrane)
- ATP7B (ATPase copper transporting beta)
- CAPZA1 (capping actin protein of muscle Z-line subunit alpha 1)
- CAPZA2 (capping actin protein of muscle Z-line subunit alpha 2)
- CARMIL1 (capping protein regulator and myosin 1 linker 1)
- CD2AP (CD2 associated protein)
- CDK1 (cyclin dependent kinase 1)
- CEP76 (centrosomal protein 76)
- CNOT1 (CCR4-NOT transcription complex subunit 1)
- CNOT12 (CCR4-NOT transcription complex subunit 12)
- CORO1C (coronin 1C)
- DCTN1 (dynactin subunit 1)
- DCTN2 (dynactin subunit 2)
- DCTN3 (dynactin subunit 3)
- DCTN5 (dynactin subunit 5)
- DCTN6 (dynactin subunit 6)
- FOLR1 (folate receptor alpha)
- GNAI1 (G protein subunit alpha i1)
- GNAI2 (G protein subunit alpha i2)
- GNAI3 (G protein subunit alpha i3)
- GNB1 (G protein subunit beta 1)
- GNB2 (G protein subunit beta 2)
- GOLGA2 (golgin A2)
- HNF4A (hepatocyte nuclear factor 4 alpha)
- KIF23 (kinesin family member 23)
- KLHL2 (kelch like family member 2)
- MAX (MYC associated transcriptional regulator X)
- MTUS2 (microtubule associated scaffold protein 2)
- MYC (MYC proto-oncogene, bHLH transcription factor)
- OSBPL1A (oxysterol binding protein like 1A)
- PLEKHO2 (pleckstrin homology domain containing O2)
- PXN (paxillin)
- RAB7A (RAB7A, member RAS oncogene family)
- RAI14 (retinoic acid induced 14)
- RILP (Rab interacting lysosomal protein)
- SEH1L (SEH1 like nucleoporin)
- SH3KBP1 (SH3 domain containing kinase binding protein 1)
- SHCBP1 (SHC binding and spindle associated 1)
- SNAP29 (synaptosome associated protein 29)
- SPTBN2 (spectrin beta, non-erythrocytic 2)
- SUMO2 (small ubiquitin like modifier 2)
- TAF1 (TATA-box binding protein associated factor 1)
- UBC (ubiquitin C)
- WASHC2A (WASH complex subunit 2A)
- WASHC2C (WASH complex subunit 2C)
- WASHC4 (WASH complex subunit 4)
- WASHC5 (WASH complex subunit 5)

Gene set: DCTN4
dynactin 4 (p62).  (NCBI Entrez Gene Database, 51164)
Link: http://www.ncbi.nlm.nih.gov/gene/51164
